Gene set: CPD
Species: Homo sapiens
Database: Harmonizome dataset Pathway Commons Protein-Protein Interactions
Description: carboxypeptidase D. The metallocarboxypeptidase family of enzymes is divided into 2 subfamilies based on sequence similarities. The pancreatic carboxypeptidase-like and the regulatory B-type carboxypeptidase subfamilies. Carboxypeptidase D has been identified as a regulatory B-type carboxypeptidase. CPD is a homolog of duck gp180, a hepatitis B virus-binding protein. Transcript variants utilizing alternative polyadenylation signals exist for this gene. [provided by RefSeq, Jul 2008] (NCBI Entrez Gene Database, 1362)
Link: http://www.ncbi.nlm.nih.gov/gene/1362
Set type: interacting protein
Association: protein-protein associations from low-throughput or high-throughput protein-protein interaction data
Measurement: association by data aggregation

Genes (15):
- ASB17 (ankyrin repeat and SOCS box containing 17)
- DNAJC6 (DnaJ heat shock protein family (Hsp40) member C6)
- ATP4A (ATPase H+/K+ transporting subunit alpha)
- HSPA8 (heat shock protein family A (Hsp70) member 8)
- TCF3 (transcription factor 3)
- CLTC (clathrin heavy chain)
- UBL4A (ubiquitin like 4A)
- LGR4 (leucine rich repeat containing G protein-coupled receptor 4)
- CLTA (clathrin light chain A)
- RAD18 (RAD18 E3 ubiquitin protein ligase)
- ECPAS (Ecm29 proteasome adaptor and scaffold)
- UBC (ubiquitin C)
- AATF (apoptosis antagonizing transcription factor)
- ELAVL1 (ELAV like RNA binding protein 1)
- FBXO6 (F-box protein 6)
